microRNA: hsa-miR-147
Species: Homo sapiens
Database: miRecords validated targets

Validated targets (1):
- VEGFA (vascular endothelial growth factor A): PMID 18320040
